Gene set: Anterior olfactory nucleus, medial part
Species: Mus musculus (genes given as human orthologs)
Database: Harmonizome dataset Allen Brain Atlas Adult Mouse Brain Tissue Gene Expression Profiles
Set type: tissue
Association: gene-tissue associations by differential expression of gene across tissues
Measurement: gene expression by in situ hybridization

High expression (712):
VCL, FOXRED2, PDGFC, OXTR, VSTM2B, SLITRK4, EIF4A1, VAMP2, MMP1, GTPBP2, ADAMTS18, COQ8A, UBN1, NECTIN1, ZDHHC13, ERICH6, LIPT1, CACNA2D1, TCHHL1, MMP7, TTLL10, PCSK5, CDK18, ROBO2, XKR4,
ACP7, B3GAT1, NDST4, ABCC12, GATC, ISM1, LRR1, ADNP, DCX, MS4A2, OC90, FOSL2, WNT7B, CRMP1, OSMR, BCL11A, TRIM55, ZNF407, C1QTNF4, CRTAC1, FBLN2, PTP4A1, GPBP1L1, PDE6B, SEC24D,
ABCA13, WASF1, TMTC3, NASP, TEDC1, CXCR4, ME3, ARK2C, HNRNPAB, SLA, TENM4, BRINP2, IMP4, PCK1, ARHGEF7, XPC, GRIA3, HOMER2, LARP7, ALDH1B1, CHD9, LOC646862, ZFP90, CDC42SE1, THBS4,
BRME1, AFG2A, SENP1, OSR2, KRT15, BUB1B, WDR47, KCTD20, PBX3, NGF, TAF12, SYT5, TRIM40, CIMAP2, DNAJB9, ITGBL1, RFTN1, DPY19L1, FGF4, PCMTD1, ZMYND11, CNTROB, RWDD4, CDK4, PIGB,
S100G, CCN3, MYO15A, CACNA1D, VHL, OTOA, ASB7, PRIM1, PLEK, RCVRN, OR10W1, ZFR, FRY, LRATD1, CCND2, OR1Q1, ZBTB40, SOX11, STARD5, FHL2, PRSS12, KLHL14, RNASEL, GOLGA4, STMN1,
MYBL1, IGFBP1, NAB1, ARNT2, NAV1, OR13J1, GRIK3, LYG2, LCN6, ITPKC, GPRC5A, DCUN1D3, YWHAE, C17orf58, KIF20A, DMAC1, MAP6D1, TMTC2, TRIP6, CAP1, C1orf52, CYTIP, MGAT4C, TMEM139, ST3GAL1,
ZIC3, GSE1, PRAP1, DMRT1, NUMBL, NR0B1, FGF8, LUC7L3, LDLRAD4, SLC1A1, PIBF1, OR1L6, LMNB1, ACTL6A, MESP1, GALNT4, NFIA, TOP2A, CENPE, CHST1, SNUPN, PROM1, IL1A, TMEM121, TRIM6,
PTP4A3, RBPJL, PKP4, YDJC, BBS10, RIMS4, MEIOC, DPYS, LIPH, CCDC122, PTPRH, CYB561D1, YES1, OR10C1, PTN, CSNK2A1, SNCA, GADD45G, YBX1, CSGALNACT1, CORT, NEMP2, MAB21L3, PCDHA9, GALNTL6,
CDCA2, CACNG8, KCNIP3, SOX4, RASA2, VPS29, CCDC185, SPATA13, GNG4, EMID1, NTRK2, UBE2W, BPIFA2, BRK1, BTG2, SOCS3, HAS2, TDP1, CABIN1, CHIC2, CTTNBP2NL, PXMP4, PLIN1, CNIH2, IL18,
CTDSPL, POLR2F, GRK4, MKRN3, CASK, FAM91A1, SEPTIN1, INHBA, TRDMT1, UBQLN3, ARHGAP21, LIPG, PALM3, IGSF21, KCNH3, SLC60A1, SLC30A10, ARPC1A, MED13L, INCA1, ELFN2, MED11, BTRC, TSN, AP4E1,
DSCAML1, OTOS, PLPPR5, CD40LG, ATP6V0B, SH3TC1, MED9, MAP3K10, GP6, INSYN1, PRDM4, LMCD1, JPT1, CIP2A, KLK7, EEF1AKMT2, IRF4, STK40, CD70, TBX6, CIDEA, CCDC32, IFT140, STEAP3, TMEM40,
ALG10, TSHB, SP8, NINJ2, ACBD4, NR2E1, GATA1, SLC43A3, FIGLA, CIC, DPP4, CASP9, PCDHA5, TEAD4, CHST9, SLC26A3, CRYL1, ABT1, RAB44, HFM1, SIRPB1, NIPAL2, GPM6A, TRPA1, RBM7,
CHST6, CYTH4, FBXL6, MRPL41, RHOU, CNGA1, GKN1, PTGES, DNMT1, TGM6, ZNF319, SULT2B1, HIVEP3, CACTIN, MAS1, CCK, PNRC1, GASK1B, THAP7, XPO5, HNRNPR, OR10S1, SHC4, PDE4DIP, RNF217,
FOXA3, TBX2, FAT3, MS4A1, NTPCR, CPNE8, RTN4, SBF2, MATN3, SLC35F4, IPO13, ATP8A1, P2RY1, IL1R2, COX15, ACOT9, GPR141, MPDZ, ANKRD29, GPC2, H2AC25, ZEB2, LYRM9, GPAT2, CNR1,
C11orf96, DERL3, LIN54, LRP5, GAL3ST2, PIERCE2, TOPORS, RAB11B, MYL1, KDM4C, DCP1B, EFNA3, HMGXB4, SEC61A2, PPFIBP1, UBE2K, NEB, DLGAP2, MMP21, ANKEF1, EYA3, XPNPEP1, CINP, LGR6, KANK3,
NUP155, H1-0, CHD1L, TP53I13, ACTL7A, IDH3A, EPN2, DAPP1, CEP89, OTX1, NXPH2, BCDIN3D, NPC1L1, ENDOU, AVIL, DGKZ, MYCL, NCOA3, PLEKHA2, TRAPPC3L, MARS2, HERC4, C9orf43, PDE4A, GAREM1,
ADAMTS7, PID1, TMEM240, LCOR, FGD1, SLC26A5, PRPSAP1, BLOC1S3, RASSF10, CYRIA, FCHO1, SLC2A8, PTGS1, KCNB2, KLHL29, NLRP6, FBXL19, CNTLN, BBS5, QRICH1, NETO1, OR1B1, POLK, WDR25, ADAM18,
NCAPG2, CHUK, PRKCG, MDGA2, MMP16, TXNDC16, CRISP2, PIP4K2C, FZD3, KDM5B, FOSB, GNPDA2, ZBED5, EZH2, HNF1A, KDM6B, HSPA4, MEI4, DLX2, KCNA7, PTPN2, ARB2A, STXBP2, NCOR1, CA11,
PIGX, TAOK3, TMEM238, PCCA, SRGAP3, KCNG1, FAM163B, MBOAT1, ACVR2B, CABP2, NDST3, A3GALT2, RNF133, ARHGDIA, SEMA3A, ZFP3, CCDC6, RPL5, PRKCA, CHRNA10, INTS10, RARB, CCNJ, AIMP1, DLG3,
ZFP57, PTPRS, SOCS2, WDCP, EXOC7, POLD3, CCDC80, LRRC66, RMND5B, TRPM5, UBA7, GMPR, OR52B2, CARNMT1, OCEL1, CSF2RA, IQCE, NOPCHAP1, CSTF2T, PTPRJ, AMN, TNKS2, CYBA, TSHR, SNX18,
METTL23, CLEC10A, AKAP1, GTF2H3, SPRED3, SLC67A2, PTPRG, KPNA2, TBC1D10C, MN1, ZNF496, WDR19, SYNGAP1, TSPAN31, TNFRSF8, FURIN, SMIM20, TCAF1, SLC25A23, MYO3A, NMT1, RRM2, TECRL, IL15RA, GARIN5B,
FAM229B, PMEPA1, CTDSP2, ADGRL1, ARPC3, GREM2, GPANK1, FPR2, RAD17, C16orf96, ZNF595, CDH16, MGME1, LRRC20, XDH, REG1A, RAP2B, PNMA2, SPAG11B, COL6A1, TMEM217, CDKL3, DMRTA1, PROM2, H2BC4,
CCDC9B, OCIAD2, FBXO22, PMS2, RTL1, ZNF287, LMLN, HOXA10, MKRN2OS, UCHL3, OR52L1, KIAA0513, SLC25A21, IFT74, NEDD9, TBX20, POU3F4, DLGAP4, CYP27B1, PUM1, POU2F3, HTR2C, C8orf34, ENTPD2, HES1,
FIBCD1, PCDHB5, IQCC, ST8SIA5, TMEM150A, CIMAP1C, MCM7, E2F7, TMEM245, BACH2, AZIN1, NOTO, GINS1, PAX1, GCNT1, NHP2, ITIH1, WDR41, SERPINE1, CD36, CNPY1, ZNF513, KANSL1L, KBTBD7, GABRG3,
PPM1E, TPGS2, GABRR1, ADGRB1, CACNA1E, TMEM181, ZNF286A, CCDC57, SYN1, SALL1, MTMR6, TRIM9, CHMP7, PHF2, HCAR2, SNX10, NHSL1, RNF212, DDX18, SLF2, GMDS, SLC9A9, CDH10, NOXA1, C2orf81,
IPO5, HMGXB3, GPR20, FLNA, ATP2B4, GLIPR2, MBTPS2, TRPC4, MS4A3, CCN1, LONP1, HCRTR2, ABCC8, MCM2, MAP3K1, GPRIN1, CCDC171, RAP2A, PRRC2C, PI4K2B, IL1RN, PCNA, MEGF6, CPB2, CXXC1,
SLC35F1, CLIC1, SLC22A14, PIN1, IST1, GNRH1, CPVL, GRIA2, NDC80, PRICKLE2, NDNF, CTC1, PDSS2, TNNT2, RBM34, TYR, EFNA4, ACOT4, OPCML, LRRTM4, ST3GAL5, PGLYRP3, DCLK2, H2BW2, PIAS2,
PACS1, PEX26, RBM26, MTIF3, ADAM20, DXO, ACTG1, FBXO34, TPX2, PLXNA3, SPMIP9, TSGA10, SOX30, ZBTB21, SEMA4B, SPATA16, SRD5A2, STK10, MORN4, TMEM131L, C5orf46, RAB22A, SLC12A1, C5orf34, FBXW9,
LY96, ZFP82, MKI67, S1PR3, MAN1C1, LARGE2, DRAXIN, TIPE1, ZSCAN12, PSMC3, ZNF616, OR10A2

Low expression (797):
DYNLT5, FAN1, FNTB, RECQL4, VDR, CUBN, ECI2, ACKR4, RGCC, KCNMB2, IGFALS, TRAF2, APOBR, ZNF35, SMO, SLC19A3, PCNX3, DUSP13B, LY6G5B, FDXR, LRFN5, LRRCC1, STIL, INO80D, AGMAT,
STAP2, SPINK8, GSTO2, CMTM3, OR51D1, PPARG, MRPL47, KIZ, PRR32, DBP, NCR1, GCA, STEAP1, MLXIPL, IDO1, ALDOC, HOXC4, COQ6, OR51S1, LETMD1, ADPGK, SNRNP25, KBTBD2, GGCT, C5AR1,
MAGEE2, COL1A1, RAD1, EDEM3, STYK1, RTP2, DNAJC1, TMPRSS11A, B3GNT7, AEBP1, PARP4, ZKSCAN2, BCL2L14, C2CD2, METTL21C, FOXO4, BATF3, PRODH2, CCDC92, ARRDC1, PLIN5, SINHCAF, FBLN5, POGLUT1, TMEM160,
KCNE2, IL6ST, CASQ1, HDHD3, LOC100130301, HOXC11, IFTAP, MCC, BPIFC, LIPT2, CFAP74, FBXW8, RNF115, AMPD2, PLA2G2E, FAIM, HERC6, NDST2, FCRL1, XIRP1, PLAAT3, NXN, STAT5A, FNDC3A, POLM,
TNS2, TERF2IP, ADAM32, EPHB2, SLCO4A1, CCDC68, RAD21, IL33R, ZNF358, HOXB2, ZNF175, TMEM208, OSBPL1A, OLIG3, PTPMT1, SLC39A8, HSPA4L, HELB, SYT8, MCAT, M6PR, GBP4, SPTA1, CFAP206, CFAP157,
OR9Q1, MPP4, SLC1A6, MARCHF1, ZNF665, TAF13, AS3MT, CNTRL, LOC100652824, MAB21L1, TYW5, SNX27, LIPK, DSN1, NXT2, C4orf50, ADAMTS3, CDK1, PRELP, OFD1, ARHGEF40, RAB43, CTSC, GREB1, CITED1,
OR6A2, TRIM16, ECI1, SAMD4A, ATP1A4, CA5A, ELMOD3, ACSM5, ACADVL, SERPINI2, MOS, NAXE, TXLNA, EMB, RDM1, GSDMD, PHOX2B, IL1R1, GTF2H4, ATP4A, ATP2C1, VMO1, FAM234A, SPATA4, MNMIP1,
LRAT, KANK2, NAT9, COL4A5, SLC35E4, TMEM106A, UCP3, WASHC4, GABRA6, WWTR1, GEMIN7, UNC119B, ESPNL, F13B, TAT, ZFP37, ITPRIP, SSTR5, TSC22D4, COP1, MANEA, HPN, PHPT1, FLNB, POMC,
MORN2, OR6S1, F2R, MEOX1, TMEM126B, TKFC, OTP, BDKRB2, ARAP1, CAVIN1, TKTL2, ESRP2, AKAP12, GINS4, GLB1L2, SYDE1, PYGM, CARD9, BTBD9, PATL2, CYP4A22, OTOG, STAT1, ZNF521, ASTL,
TMC7, HLX, TRIM28, SMG6, PAQR3, JHY, MSGN1, CCND3, SNX31, SLC35G1, BCO1, ARHGAP9, LAT, CWC22, MAD1L1, GRK2, TRIM29, TMEM154, CHRAC1, SHH, PRICKLE3, MMP8, VSIG8, EIF1B, FAM178B,
TIMM17B, FAM120B, ADAM29, ARRDC2, MAEA, RBM47, WHRN, CFAP57, STARD13, SFXN4, ATMIN, EPGN, GOLT1A, SPATC1, LDHD, LOC100129361, SLC9D1, SCO1, AP1S2, DMC1, FAM149A, EVA1B, CD55, UNCX, NFIC,
VPS51, MRAP2, YJU2, ETS1, MAP3K6, OTX2, ZNHIT6, ATG2A, FGF1, YARS1, SDSL, RCAN3, CCR2, POU2F1, ATL3, HSPB7, RRAGB, PCOLCE, PTH1R, GPR108, BTC, SLC2A5, SPTSSA, EVPL, FZD9,
F10, TTC21A, ZNF334, OXLD1, HCRTR1, AASDH, PEPD, PNPLA7, RORA, SPAG6, OPRK1, C19orf18, ANKMY1, RTP4, CASTOR2, SMIM12, APEH, CSGALNACT2, PLA2R1, SCARF1, LRPPRC, GRTP1, SEPTIN3, RHOJ, HMGCL,
NECTIN4, ITGAE, AGTR2, RGS13, AMIGO3, RBPMS2, PPOX, BDH2, NIM1K, CEP192, PIGT, LTBP3, GPLD1, NHS, FLYWCH2, PTPRCAP, GNG13, PLCB4, GPR150, GOLIM4, TEX13A, LEPR, MCF2, UPP1, SLC7A10,
C1R, HSPB8, TSHZ2, PNKD, ANGPTL6, NUDT17, COMMD5, STARD10, CD46, NDUFV2, CFAP45, TMEM258, BEND6, SLC22A8, CCBE1, CFL2, NMU, PIGM, TRMT10B, FSIP1, HOXC9, SLC35G2, CFAP100, CD93, ZC3H12C,
CRYGS, EPCIP, TRAM1L1, FLII, SIAE, GJB6, PYGB, RNF213, TMT1B, MPC1, SFXN1, ANKRD55, CLCN5, CROT, SUOX, MRM1, AP5S1, UBE2I, MTA3, SERPING1, NYNRIN, PHAF1, SERPINH1, PLSCR3, DOCK11,
OR2B11, FGGY, DAB2, ZFPM2, COMTD1, NDUFS1, KCNMB3, TRAPPC3, NKIRAS2, NDUFAF3, FAM217A, AKR1B1, FRRS1, AIRE, NOP53, PHF1, DNAJC3, ATP5MC3, MSR1, CABLES1, DAZ2, RETSAT, ACKR3, TARM1, IL13RA2,
FAF1, ADCY7, LSM2, BAZ2B, CD28, SLC4A2, UBE2D2, TMEM95, AHNAK, NFKBIE, IMPG1, IFNG, TSSK3, NUAK2, IQCF5, GLB1, CSTB, SLC3A1, TMEM255B, POLR1C, BMP15, HES7, WFDC9, CDKN2D, KCNA2,
ERCC6L, RUSC2, LRRC52, COPRS, NPEPL1, LMNTD2, NAA50, CAPN13, FIMP1, SHOX2, BDKRB1, SYNE4, DRC9, STMN4, SPAG4, FMN1, TCAIM, MEDAG, SLAMF6, MINAR2, CNNM2, GUCA2A, HDDC3, ADSS1, PDCD2,
MS4A5, COPS9, IL12RB1, TXLNG, ZNF605, NLRC3, SNX12, PALS1, NT5C2, FMO4, CCKAR, XPO4, SERPIND1, PRR15, JSRP1, CD40, LGALS2, UMODL1, POPDC2, TRAPPC4, IRAG1, PIGZ, CCDC186, CREBRF, PQBP1,
ENTPD3, IL33, HAPLN4, RHBDF2, YIF1B, ENPP5, COMMD8, BTBD2, PPM1B, OR4C45, FOLR1, NAGPA, GAS6, MED8, GNA13, STOML3, RSPO4, KRTAP13-2, PSTK, KIF9, ALDH2, OR13D1, ZNF174, GPN1, CCDC13,
UBE2L6, PLG, DCTN1, ATP13A2, ANGPT2, TAGLN2, GCKR, CHRNB2, ZHX3, AP5Z1, NUDT12, IL4R, IZUMO3, BLMH, NCAPH, NDUFB2, ARID5B, REEP5, AIFM2, LIFR, MED12L, HMX3, TSPAN9, MEPE, MEAF6,
ACY1, TBC1D2B, PTGES3L, TSPAN17, SGCG, RPL4, MPHOSPH6, ZBTB18, LRG1, IP6K3, RCBTB1, GAS2, LRRC39, NUPR2, SEPHS2, GML, KHNYN, RNASE11, OLR1, KANSL3, MASTL, UBXN11, EPHB4, CCL4, TRIAP1,
ACER2, KRT27, KCNN4, RASIP1, CCL28, EFEMP2, C12orf71, IDH3G, GCGR, CXCR6, HEATR6, RIMS3, SPEM1, REN, GHSR, AXDND1, STAG2, HES6, VSIG10L, BLOC1S1, GSK3B, EGFL8, BTD, LOX, WRAP53,
KLB, SLC35H1, DNAJB7, TRAF3IP2, TTI2, CCR9, TAAR2, TIMM8B, SPARCL1, TTC34, PLEKHG6, GALE, CIAO1, HGD, LTF, ALOXE3, XAF1, SCN9A, TEAD1, CASKIN1, SOX21, CREB3L1, SLC25A33, HMOX2, FBN2,
PTCD3, NID2, AIRIM, PIR, ETFRF1, CHPF, KCNJ16, COL15A1, CCDC54, CACNA2D3, OR11H6, RBMS3, MB21D2, EML4, METTL4, CLCN6, GATA5, NEK3, LSM6, ITGA9, MGAT2, YIPF6, TEKT1, CCDC22, ZNF559-ZNF177,
CSRP3, OR52H1, ZNF446, UROS, C16orf90, PIWIL4, DUSP12, SLC18A1, FBXO40, ACTN2, BHLHA9, HOXD9, IK, DCAF6, AXL, COX6B1, ELOVL1, TINAGL1, DGCR2, TAF2, URB2, IGFBP7, RPA2, CYP26B1, PVALB,
EPHA1, GNAS, CLK3, SPG7, MRPL9, DRG2, DOK2, TRMT112, LMF1, IQUB, MMAA, ZFX, NADK2, FUNDC2, TMEM263, PGM3, MRPS34, FKBP7, PRPS2, TTBK2, KRT76, MID1IP1, BATF, ABCC4, SLC35A4,
LRRIQ4, PLEKHG4, DCAF4, PPP1R3A, DARS1, COL22A1, MED31, ZSWIM7, IL2RG, GOSR1, TMEM213, FASTKD1, CLIC6, PHYH, ERBB2, C2, OASL, NODAL, ARMH1, CEACAM1, TIMP4, DCPH1, KLK12, SPINK5, SCGN,
TMEM43, DPEP3, FH, PMEL, MSTO1, FMO5, CCR4, FBN1, NIPAL4, ZFAND4, ICE2, TBC1D1, CTSK, ANKRD24, CPXCR1, LAMTOR2, ELOVL5, SLC25A13, PLA2G4B, BOD1L1, RGS16, CLEC5A, MINPP1, MAGEE1, ANXA10,
SEMA3B, RIPPLY3, SNTB1, RECQL5, BEND3, CD207, SOWAHD, BANF2, IL7R, AOC2, ATP13A4, COXFA4L3, CFAP276, MAFG, FUNDC1, RPGR, NEMP1, SDR9C7, ITGA8, SPINT4, DIO1, ANGPTL7, CBR1, G6PC3, DDX51,
HESX1, OR1S1, FBXO36, ATG10, FNTA, CNN2, CRABP2, PKIB, PCBD1, ASPG, GSTM4, OR5J2, SLC16A6, KIF13B, TGM5, SGCD, KIAA1614, CFAP119, TRAP1, UNC119, FNDC4, COX7A2L
